msin3a
Homo sapiens, Harmonizome dataset GeneRIF Biological Term Annotations

Set type: biological term
Association: gene-biological term associations from literature-supported statements describing functions of genes
Measurement: association by literature curation

Genes (15):
BNIP3, ETV6, HDAC1, HDAC2, HEY1, MECP2, MYB, RUNX1, SIN3A, SMN1, SPI1, TBX21, TOPORS, TP53, ZBTB7A
